Organism: Homo sapiens
Source: miEAA, miRPathDB GO Biological process mature

microRNAs (5):
- hsa-miR-125b-5p
- hsa-miR-138-5p
- hsa-miR-4799-5p
- hsa-miR-21-5p
- hsa-miR-452-5p

microRNA set: regulation of hormone biosynthetic process
